# glucuronolactone reductase activity

Organism: Rattus norvegicus
Source: Gene Ontology annotations
Aspect: molecular function
Evidence codes: IDA direct assay; IEA electronic annotation; ISO sequence orthology

Catalysis of the reaction: L-gulono-1,4-lactone + NADP+ = D-glucurono-3,6-lactone + H+ + NADPH.

Genes annotated directly (1):
- Akr1a1 (aldo-keto reductase family 1 member A1): enables, IDA PMID:22820017; IEA; ISO

Identifier: GO:0047941
Parent terms: is a oxidoreductase activity, acting on the CH-OH group of donors, NAD or NADP as acceptor
